Organism: Mus musculus
Source: TFLink, small- and large-scale evidence

Targets (2):
- Sod3 (superoxide dismutase 3, extracellular)
- Sell (selectin, lymphocyte)

Transcription factor: Mzf1 (myeloid zinc finger 1)
